# mmu-miR-7675-5p

Organism: Mus musculus
Source: DIANA-TarBase v9

Targets supported by HITS-CLIP (1):
Prrc2c
